Transcription factor: ESX1 (ESX homeobox 1)
Species: Homo sapiens
Database: ChEA3 tissue library, lymphatic
Content: genes co-expressed with the factor in samples of this tissue

Co-expressed genes (300):
RGS4, TNFSF18, ANO4, TXNRD1, COL13A1, ANKRD1, PVR, PRSS23, NT5E, PTX3, CCIN, ESM1, APLN, GAL, SH2D5, BNC1, PSMD4P1, EPHB2, PLXNA2, FKBP1A, GBX2, MARCHF4, EHD4, ROBO4, MCAM,
DKK1, PDGFB, KRT8P18, RAB3B, CD109, ARHGEF28, LRRC38, RGS20, COL8A1, RPSAP52, MMP1, KCTD8, HES2, PEAR1, POLR3G, KISS1, CD59, PDPN, IGKV1OR9-2, TRAM2, NES, FKBP1C, ENG, ANKRD33, CLIC4,
ZNF185, ARSJ, PROCR, IFNWP19, CACNG6, PODXL, TFPI2, MYOF, MORF4L2P1, RP11-578F21.10, ESAM, GCLM, PGF, AFAP1, SMURF2, TMEM158, AJUBA, MYEOV, MEIOB, CCN2, HOXB8, RAI14, VIM, ANKRD63, ECE1,
FJX1, PLCB3, RP11-443P15.2, SPOCD1, FRMD6, PFKP, HMGA1, DDAH1, HTR1B, ARHGAP22, ANXA2P1, RP11-989E6.13, GPR176, HTR1D, CLDN11, LRRC8A, RTN4, SLC12A2, SLC7A11, NKAPL, UCHL1, DKK3, HOXA2, STC2, IFNE,
POPDC3, ERCC2, SSR3, RP11-115L11.1, ENKUR, MRGPRX3, KRT8P49, EDN1, ACTN4P1, APLP2, NMT2, ADAMTSL1, TCF15, CCBE1, PNMA2, CYP4F60P, QSOX1, RANP1, STEAP1B, ZDHHC13, ANLN, NTSR1, PLAT, NQO1, RAC3,
CCND1, MEX3D, ADGRL4, MYCT1, YBX1P10, E2F7, SLC35E4, GBE1, TGM2, HOXA11, TUBB6, MTND6P3, MATN3, CRIM1, HS3ST5, CEP55, EEF1A1P26, RP11-564P9.1, MARCKS, PPIAP9, PLK2, MICAL2, SNX18P5, PALM2AKAP2, EN2,
KRT18P11, BMAL2, HMGA2, PSG4, ADRB1, HSPG2, CDH5, C8orf48, IGSF23, SEMA3F, PAQR3, KIAA1549L, FAM171A1, C19orf81, CLIC4P2, CLEC14A, SEMA6B, GREB1L, HOXD1, C11orf91, SERPINE1, PFN3, MSANTD3, ASS1P10, CAV1,
MMRN2, C14orf39, PPP1R14B, CSE1L, WNK4, SCN5A, BCAR1, SQLE, IPO7, NAV2, RPL12P14, IRX4, KRT18P1, RP11-324J13.1, DUSP5P1, BOK, ADAMTS7, EEF1A1P15, ANKRD13B, CDC42EP2, CTD-2270N23.1, RP11-79P5.3, NYAP1, AL135787.1, FADS1,
NHLRC1, KIF3C, BTBD10P1, AK5, GPAA1P1, MCFD2, EHD2, NAP1L4P3, THSD4, GPX8, ASAP1, VAT1, FRMD4A, ARHGAP23, POPDC1, FBLIM1, RP11-708H21.1, IGF2BP2, SYNJ2, GIPC1, EPHA2, FLNB, LMNB2, ASAP2, CYCSP45,
KIFBP, ADAMTS18, EBNA1BP2, CTC-550B14.1, TRIP13, RALA, ADAM15, ADORA2B, OXCT2P1, GPR4, SQSTM1, LRFN4, SUSD5, A3GALT2, CCDC188, JAG1, ACOT7, CDC42BPA, PTPRF, CAPN2, TNPO1, FTH1P23, ZC3H7B, IKBIP, SH3BP4,
CTD-2135J3.4, HELZ2, RAD21L1, HNRNPA1P23, VEPH1, RP11-386G11.11, S100A16, GNG12, TPM4, JCAD, ZNF702P, LHX6, CST2, CAV2, NRGN, MAP1B, DHH, BCAR3, SHB, DLL3, PCDHGA11, PEA15, TTC29, TCP11, MAP7D3,
SH3GL1, ADGRF5, SETP14, XXBAC-BPG32J3.22, VAMP3, CCDC15, NPM1P21, SLC6A15, TGFB2, SULF2, RCN1P1, TUBAP1, TSPAN15, LUZP1, DUSP4, STX12, DOCK4, GAPDHP67, NHSL1, SLK, RP1-290F12.3, HRH1, GPR143, SPIRE1, EEF1A1P20
